Organism: Homo sapiens
Source: Harmonizome dataset DISEASES Text-mining Gene-Disease Association Evidence Scores
Set type: disease
Association: gene-disease associations from automated text-mining of biomedical literature
Measurement: association by text-mining

Genes (129):
STING1, UPK3A, ROBO2, UPK1B, SCIN, MEOX2, UPK1A, PAX2, PMS2P1, AGTR2, UBTD2, UPK2, PLEKHF1, FGFRL1, PALM, REN, ZCCHC14, FBXW11, IP6K1, EMX2, CRP, B2M, RANBP17, ACE, IP6K2,
HPSE2, TNXB, TNXA, NSD1, EYA1, GLMN, CXCL8, SLC71A1, SPRY1, LAX1, CDC5L, SALL2, CTDSP2, F3, LRIG2, CXCR1, NDUFA9, FOXL1, CASK, FGF10, CDK2AP1, TGFB1, SH2B1, FGFR2, ALB,
GDNF, MN1, PIDD1, GLI3, UCN, CRNN, GFRA1, CELSR3, KAT8, RET, CST3, TST, UMOD, FBXL20, MYO18A, ARX, MEA1, TLX3, GREM1, HMBS, SGCE, SALL1, CABIN1, WNT11, POLK,
IL6, HES2, SIX2, FGF7, TFCP2, CYP26A1, CFL1, EN1, CHD1L, AGT, CLEC3B, SIX5, RAPGEF1, FLNB, TREX1, ASPN, BMP4, ID4, APOL1, SCNN1G, AGTR1, FOXC2, LCN2, FN1, NR3C1,
ACAN, NFIA, ELAVL3, TLR6, CD79A, F13A1, CPN1, GNB3, IFNGR1, SLC3A1, EDN1, WEE1, CASP6, ACKR5, FRZB, MAP1LC3B, TIMP1, EP300, NCOA2, FGFR1, CILK1, GLO1, FGF8, HAVCR1, ANOS1,
SGCA, TNF, IL4R, AQP1

Set: vesicoureteral reflux
A ureteral disease characterized by backward flow of urine from the urinary bladder into the ureter. (Human Disease Ontology, DOID_9620)
